ESRRA (estrogen related receptor alpha)
Homo sapiens, ChEA3 tissue library, urinary

Content: genes co-expressed with the factor in samples of this tissue

Co-expressed genes (300):
HDAC11, ACADS, MIR1199, MCRIP2, HACL2, TOM1, UBXN6, TOLLIP, PPP1R16A, ROGDI, NAGLU, MACROD1, NUCB1, ACO2, OGDH, PCYT2, NHERF1, BCKDHA, CRAT, GGT6, LHPP, ESPN, CRB3, NDUFV1, NR1H2,
C8orf82, CES2, ACAA1, TST, ELMO3, SLC2A4RG, LRPAP1, ECH1, AMDHD2, SPHK2, HDHD3, RILP, SNTA1, CISD3, PARP10, VDR, FN3K, PGAP6, GRHPR, LDHD, PEPD, GHDC, RAB11FIP3, CLUH, ACBD4,
HPN, TRPV4, GAS2L1, MFSD12, RAB11FIP5, OGDHL, PC, ALDH4A1, FXYD2, NAPA, ASS1, NAPRT, GLIS2, SCRN2, AMN, APOE, SLC67A1, FAAH, OPLAH, DHRS4, TRADD, RP5-1187M17.10, RAB17, ECHDC3, ENDOG,
DNAJB2, NUDT8, LLGL2, IL17RC, PRR5, CDHR5, CASKIN2, REEP6, ASB13, ASL, SMPD1, DMTN, TMEM129, PDZK1IP1, TEKTIP1, KHK, HYAL1, TSPAN33, TEX264, TKFC, SLC43A2, EXOC3L2, SLC25A42, IMPA2, SLC39A5,
SOD3, MOCS1, SLC34A3, VEGFB, DPP7, ZDHHC1, TFEB, RENBP, CBX7, COQ9, PROC, TNFSF12, CPTP, TMEM86A, PRDX5, FBXW5, ISOC2, AC009014.3, PCSK1N, HPD, TTC38, SLC22A6, KCNQ1, SLC9A3, CACFD1,
ECHS1, SPRYD3, DECR2, FAM151A, ANTKMT, TRIM50, ARSA, ACSF2, GLTPD2, IPO13, ACY1, PMM1, SLC5A2, SLC22A12, SUSD2, GPT, CADM4, TBC1D10A, RTKN, SLC22A11, KIF1C, ARHGEF16, HSD17B14, COX8A, NAT8,
GSTK1, STPG3, A4GALT, CSDC2, PRODH2, PRSS8, GPD1, ADGRG1, GAA, ALDOB, SERPINF2, GCDH, PRRG2, DPEP1, CYS1, SIGIRR, ENTPD2, RBP5, FOLR1, PRAP1, SHMT1, DDC, ALAD, SLC25A10, NHERF4,
FUT6, CLPTM1, TLE5, PDK2, BX842568.1, TMEM120A, SLC5A10, DNAJC4, SHARPIN, EMX1, MIOX, TPRN, HNF1A, CRYL1, SLC39A4, NAPSA, ASPDH, PTH1R, CNPPD1, HAAO, SMIM24, KCNK5, GLYCTK, RP11-736N17.9, MSRA,
SLC13A3, ATP6V0C, CTSA, POR, DPYS, RAMP3, ZNF513, ZGPAT, ADM2, CLCNKB, RP11-89K18.1, AGMAT, CDIPT, ACP5, RETSAT, CTSF, BOK, SLC66A2, TMEM150A, EVI5L, USH1C, ATG4D, SLC7A8, AQP1, KCNAB2,
ABHD6, ACY3, PCK2, TRIM8, GATM, AZGP1, ACSS1, SLC6A19, GPAA1, MT1G, AUH, NUDT14, FBXL15, CYC1, DCAF11, HS1BP3, ASPG, MSRB1, SPR, FBP1, GPRC5C, TMEM82, HOGA1, SLC22A8, SLC13A2,
SORD, SLC47A2, ALDH8A1, MMP24OS, TCN2, EPHX2, MT1X, ALDH1L1, ECI1, CLYBL, GUCD1, ETNK2, SLC33A2, ACMSD, MRPL41, SDSL, NOXA1, CAMSAP3, HSD11B2, CDIP1, C1orf115, DUSP15, AKR7A3, SELENOO, FAM222A,
CHDH, TPRG1L, SLC30A2, FIS1, ADAMTSL2, THAP4, DUSP9, ZNF524, EPS8L2, GPR108, PLG, PEX11G, ANPEP, CCDC106, GPX3, C11orf52, AOC1, CDHR2, BAIAP2, APEH, SARDH, SUSD3, QDPR, AVP, CAT
